# Zbtb32 (zinc finger and BTB domain containing 32)

Organism: Mus musculus
Source: TFLink, small- and large-scale evidence

Targets (1):
Ciita
